Transcription factor: ZNF615 (zinc finger protein 615)
Species: Homo sapiens
Database: DoRothEA, low-confidence levels D and E
Confidence scale: A (highest, curated) to E (lowest, predicted from motifs or co-expression)

Confidence E, positive mode of regulation (195):
AGO3, APPBP2, ARID4B, ATG12, ATP10D, BRAF, CAPN7, CCDC174, CCP110, CEP44, CEP70, CGGBP1, CIBAR1, CLDN12, CLK1, CNOT4, CRBN, CREBRF, CRYZL1, CSRNP2, CTC1, CWC22, DCUN1D4, DESI2, DNAJC27,
EIF4A2, ELF2, ELP2, EMSY, ERCC6, ESCO1, FBXO28, FGFR1OP2, FMR1, FXR1, GCFC2, GID4, GKAP1, GOPC, GPBP1, GPBP1L1, HACE1, HELQ, HOOK3, ICE2, IKZF5, INTU, JMY, KANSL1L, KAT7,
KCTD6, KIAA0753, KIF27, KLHL36, LCA5, LRCH2, LRCH3, MARCHF7, MARF1, MAT2B, MAX, MECP2, MED17, METTL14, MINDY2, MORC3, MPHOSPH8, MYH7B, N4BP2L1, N4BP2L2, NAPB, NEK9, NIPBL, NSD3, OTUD4,
PAPOLA, PAPOLG, PCM1, PCMTD1, PCMTD2, PCNP, PCNX4, PDCD7, PHF21A, PHF3, PHIP, PLEKHA3, PNISR, POLK, PUM2, PURA, PYGO1, RBM48, RCHY1, RNF146, RO60, RPS6KB1, RRAGB, RSBN1, RSF1,
SIRT1, SMAD4, SMAD5, SNRNP48, SNX27, SP4, SPOPL, SRGAP2C, STXBP4, TAF5, TAPT1, TARS3, TASOR, THAP5, TM2D3, TOGARAM1, TOPORS, TRIM23, TSLIG2, TTBK2, TTC33, TUBD1, TUBE1, TULP3, TYW3,
USP47, WAC, WDR48, ZBTB1, ZC3H14, ZCCHC8, ZFAND1, ZFP1, ZFP28, ZFP30, ZFP37, ZFYVE16, ZMYM6, ZNF12, ZNF134, ZNF14, ZNF140, ZNF17, ZNF181, ZNF197, ZNF211, ZNF225, ZNF227, ZNF230, ZNF24,
ZNF248, ZNF250, ZNF260, ZNF283, ZNF286A, ZNF322, ZNF34, ZNF347, ZNF350, ZNF354A, ZNF354C, ZNF37A, ZNF383, ZNF397, ZNF420, ZNF426, ZNF470, ZNF471, ZNF506, ZNF510, ZNF527, ZNF548, ZNF550, ZNF558, ZNF566,
ZNF567, ZNF568, ZNF569, ZNF570, ZNF571, ZNF585A, ZNF614, ZNF616, ZNF638, ZNF654, ZNF677, ZNF680, ZNF766, ZNF780B, ZNF790, ZNF829, ZNF84, ZNF844, ZNF91, ZSCAN26
